Organism: Mus musculus
Source: miEAA, GO Annotations indirect mature

microRNAs (12):
mmu-miR-129-5p mmu-miR-329-3p mmu-miR-362-3p mmu-miR-466f-3p mmu-miR-466i-3p mmu-miR-466q mmu-miR-467f mmu-miR-5101 mmu-miR-669c-3p mmu-miR-669e-3p mmu-miR-7013-3p mmu-miR-7078-3p

microRNA set: regulation of signal transduction by p53 class mediator (GO:1901796)
